# Hyperalgesia

Organism: Homo sapiens
Source: Harmonizome dataset DisGeNET Gene-Phenotype Associations
Set type: phenotype
Association: gene-phenotype associations curated from genetic association studies
Measurement: genetic association by data aggregation from genome-wide association and other genetic association studies

increased sensitivity to painful stimuli; can be due to inflammatory response or due to damage to soft tissue containing nociceptors or injury to a peripheral nerve; it can be primary (at the site of the injury) or secondary (in the surrounding undamaged area) (Mammalian Phenotype Ontology, MP_0005407)

Genes (462):
NR3C2, DUSP26, MAP1LC3A, MAK16, DYNLL2, SLC12A2, METTL9, CASP3, CCL7, EDNRB, ITGAX, P2RX5, POMC, GRIN2B, CYP19A1, GRM5, SHANK3, KCNQ2, AKT1, EPHX2, NPFFR2, OPRL1, EDN1, SLC1A2, ITGA2,
CDK5, SOCS3, ARC, HCLS1, HPSE, CD274, EIF2AK2, AKAP5, PTGER1, RGS4, GH1, CCL5, HAMP, NRG1, RALBP1, HTR2B, EDNRA, ZGLP1, PRKCA, CSF1R, BRD2, HCRT, SRRM2, GAD2, CCL2,
VEGFA, SLC52A1, GRK2, CRX, IL6ST, PRKAB1, HCN3, HCN1, ABHD6, IL1A, VIP, IRS1, RP9, TNFRSF11B, GFAP, MMP3, TRPA1, GRIN2A, P2RX1, PSIP1, DAO, JAK3, RBFOX3, RPGR, UQCRFS1,
GRIN1, ADRA1D, MAPK3, NTF3, THBD, PPT1, ANXA5, ICA1, ADRA2C, REG3A, DRD3, MAPK14, AIF1, TLR4, IL4, LPIN1, TPSD1, CX3CR1, GJA1, ITIH4, NR3C1, P2RX7, KCNK9, F2RL1, P2RY1,
CAPN2, PTGS2, CACNA2D1, MMP24, HLA-C, PRKG1, RELN, RRAS, AGRP, MAPK7, MMP9, CDK5R1, P2RX2, IL6, CACNA1I, ANO1, PTBP1, MAPK8, ANO3, PGPEP1, LPAR5, SYN2, BDKRB1, DPP4, EZH2,
RGS10, AQP4, CXCL13, DAB1, IL2RB, NT5C2, SLC52A2, GORASP1, SFRP2, NGF, HIF1A, F2RL3, CLCN3, OPRK1, PTGES, BACE1, NAAA, PRKCZ, CCKBR, S100A9, PRKAA2, EGFR, SLC6A9, CACNA1B, FFAR1,
CCR2, NR2C2, PIK3CD, MC4R, CSF3, PPARG, TLR3, MZB1, KALRN, ADRB1, TNF, ESR2, RAC1, PRKACA, MARK2, PIK3CG, ABCB1, HOXD1, NGFR, PROKR1, CAMK4, P2RY2, BRD4, CPOX, PPP2CA,
CAV3, WNK1, WNT5B, RAPGEF4, TGFBR1, TRPV4, MTOR, TAC1, CSK, PNO1, TNFRSF1B, CALCA, PTAFR, TRPC1, CRK, P2RY12, MTBP, MFN2, CRTC1, TMED10, CCL8, SGK1, CXCL12, PRRT2, TRPM8,
SULT4A1, KCNC4, NFATC2, PNOC, ITGB2, CTSG, GRIA1, MPO, C1QL1, CARM1, AGER, ADRA2A, IL1B, ARHGEF10, CD44, CCK, SLC6A12, ADRB2, PAX2, NLGN2, ANXA10, NFAT5, HTR7, TAT, PRDX4,
ATP7B, CCR5, EIF4EBP1, PENK, MFAP1, ATF3, SCN11A, PTHLH, MEN1, LRPPRC, PTGS1, AHSA1, KDR, SIN3A, S1PR1, EPHA4, KCNIP3, BNIP3, SCN9A, ASIC3, ITGA3, PTGER4, ITGAM, RAPGEF3, ARTN,
LAMP2, PTPN1, KNG1, OPRM1, TGFB1, PRKCE, SLC12A5, CASP1, CRCP, CNR1, SIGLEC7, APLNR, NFKB1, GAL, ITGA5, IL1R1, MCU, CACNA1H, JMJD6, PPP1R11, RNASE3, SCN10A, PRKAA1, DUSP6, ANXA3,
TRPC5, AIMP2, PDAP1, RTN4R, STARD13, KCNK18, GCG, CAT, PTGER3, AVP, JAK2, PIK3CB, GPR151, TLR2, NPFFR1, CREB1, GDNF, PIK3CA, BECN1, P2RX3, TRPM3, ABCB6, GJD2, ITPR1, IGF1,
MPZ, ADCYAP1, SIRT1, TCF3, CYP17A1, LINC02210-CRHR1, GFRA3, SIGMAR1, SLC17A8, DLG4, SYT1, PTEN, NR1I2, TRPV1, CINP, GPHN, NPFF, INSR, APLN, ADRA1A, KHSRP, PRKCG, GPR132, COMT, ITGA1,
TACR1, RIPK1, MT-CO1, TBCA, MGAT1, MT-CO2, CUX1, IL10RA, NTRK2, ADM, HMGB1, CRHR1, PTGES3, ESR1, CSF1, TNFRSF1A, DPYSL2, KCNQ3, HDAC4, RNF19A, MIA, RPS6KA5, PRKCB, COX8A, APRT,
ASIC1, ALOX12, AGT, SENP1, PROK2, POLDIP2, CRH, FAAH, DNMT3A, COX5A, PRSS3, CHRNA7, HTR1A, CHST14, GRAP2, DNMT1, IL10, NPY, IL18BP, EP300, IL1RN, CYBB, ABAT, EPHB2, TRPC6,
NOS1, TSPO, ITGB1, P2RX4, STAT3, PLA2G4A, TYRP1, TPT1, CNR2, ITGA2B, CXCR4, MC1R, FOS, ENPP2, TRPV2, NLRP3, ARRB2, MAP2K1, IL6R, BDNF, CFL1, GRIA4, RBMS3, PDYN, IL18,
HTR2A, MAPK9, SPARC, EPHA3, AKT3, RPS19, GPER1, CTSS, MAPK1, BDKRB2, SLC32A1, CX3CL1, TWIST1, CHRFAM7A, CXCR2, CCR1, C3, CD160, ZMIZ1, NOL3, PANX1, GRIA2, DLG3, ISYNA1, NPS,
CXCL8, F2R, LOC105371045, GPR65, ADK, KMO, ADORA1, RELA, AKR1B1, DUSP1, NTSR1, CXCL11, EHMT1, NTRK1, IL17A, PTPN11, CAMK2A, ANK1, CARTPT, MCF2L2, RAF1, PPP5C, SPR, TBPL1, B3GAT1,
IL2, PAWR, NOS2, ANXA1, GFRA1, NFE2L2, ALOX5, SLC4A3, NPAS4, CHRM3, P2RX6, OPRD1

Link: https://www.disgenet.org/browser/0/1/0/C0751211
